# small GTPase binding

Organism: Danio rerio
Source: Gene Ontology annotations
Aspect: molecular function
Evidence codes: IBA biological aspect of ancestor; IEA electronic annotation; IPI physical interaction; ISS sequence or structural similarity

Binding to a small monomeric GTPase.

Genes annotated directly (4):
- evi5b (ecotropic viral integration site 5b): enables, IBA; IEA
- als2a (alsin Rho guanine nucleotide exchange factor ALS2 a): enables, ISS; IBA
- evi5l (ecotropic viral integration site 5 like): enables, IBA; IEA
- vps51 (VPS51 subunit of GARP complex): enables, IPI with arf4b PMID:20816853; IPI with UniProtKB:Q6P2U5 PMID:20816853; IPI with arf2b PMID:20816853

Genes annotated directly: enables, IEA (67):
- rab11fip5b (RAB11 family interacting protein 5b (class I))
- pkn2a (protein kinase N2a)
- rims1a (regulating synaptic membrane exocytosis 1a)
- myripa (myosin VIIA and Rab interacting protein a)
- rims1b (regulating synaptic membrane exocytosis 1b)
- sytl2b (synaptotagmin-like 2b)
- tnpo2b (transportin 2b)
- rph3aa (rabphilin 3A homolog (mouse), a)
- kpnb1 (karyopherin subunit beta 1)
- fmnl1b (formin like 1b)
- rabgap1 (RAB GTPase activating protein 1)
- sytl2a (synaptotagmin-like 2a)
- ipo13a (importin 13a)
- xpo6 (exportin 6)
- rock2a (rho-associated, coiled-coil containing protein kinase 2a)
- diaph2 (diaphanous related formin 2)
- xpo1a (exportin 1 (CRM1 homolog, yeast) a)
- myripb (myosin VIIA and Rab interacting protein b)
- pkn1b (protein kinase N1b)
- mlpha (melanophilin a)
- rabgap1l (RAB GTPase activating protein 1-like)
- cyria (CYFIP related Rac1 interactor A)
- ipo11 (importin 11)
- cfap45 (cilia and flagella associated protein 45)
- rab11fip5a (RAB11 family interacting protein 5a (class I))
- rims2b (regulating synaptic membrane exocytosis 2b)
- pkn1a (protein kinase N1a)
- cdc42se2 (CDC42 small effector 2)
- rab11fip1b (RAB11 family interacting protein 1 (class I) b)
- ipo13b (importin 13b)
- fmnl2b (formin like 2b)
- mlphb (melanophilin b)
- xpo7 (exportin 7)
- cdc42se1 (CDC42 small effector 1)
- si:ch211-266g18.6 (si:ch211-266g18.6)
- rims2a (regulating synaptic membrane exocytosis 2a)
- xpo5 (exportin 5)
- rab11fip2 (RAB11 family interacting protein 2 (class I))
- cse1l (chromosome segregation 1 like)
- drc4 (dynein regulatory complex subunit 4)
- xpot (exportin, tRNA (nuclear export receptor for tRNAs))
- inf2 (inverted formin 2)
- fam49al (family with sequence similarity 49 member A, like)
- gga3a (golgi associated, gamma adaptin ear containing, ARF binding protein 3a)
- yipf1 (Yip1 domain family, member 1)
- cyfip1 (cytoplasmic FMR1 interacting protein 1)
- ipo8 (importin 8)
- daam1b (dishevelled associated activator of morphogenesis 1b)
- rock2b (rho-associated, coiled-coil containing protein kinase 2b)
- sytl3 (synaptotagmin-like 3)
- pkn3 (protein kinase N3)
- xpo1b (exportin 1 (CRM1 homolog, yeast) b)
- pkn2b (protein kinase N2b)
- daam2 (dishevelled associated activator of morphogenesis 2)
- fmnl2a (formin like 2a)
- rims3 (regulating synaptic membrane exocytosis 3)
- sytl5 (synaptotagmin-like 5)
- sytl1 (synaptotagmin-like 1)
- fmnl3 (formin like 3)
- ipo4 (importin 4)
- tnpo1 (transportin 1)
- rph3ab (rabphilin 3A homolog (mouse), b)
- rock1 (Rho-associated, coiled-coil containing protein kinase 1)
- daam1a (dishevelled associated activator of morphogenesis 1a)
- rims4 (regulating synaptic membrane exocytosis 4)
- fmnl1a (formin like 1a)
- rab11fip1a (RAB11 family interacting protein 1 (class I) a)

Genes annotated directly: enables, IEA; IBA (4):
- dennd5a (DENN domain containing 5A)
- dennd5b (DENN domain containing 5B)
- gga1 (golgi associated, gamma adaptin ear containing, ARF binding protein 1)
- gga3b (golgi associated, gamma adaptin ear containing, ARF binding protein 3b)

Genes annotated directly: enables, IBA (32):
- git1 (GIT ArfGAP 1)
- vps9d1 (VPS9 domain containing 1)
- micall2b (mical-like 2b)
- dennd10 (DENN domain containing 10)
- si:ch73-212j7.3 (si:ch73-212j7.3)
- ehbp1 (EH domain binding protein 1)
- rilp (Rab interacting lysosomal protein)
- tbc1d10aa (TBC1 domain family, member 10Aa)
- cdc42ep5 (CDC42 effector protein 5)
- rabgef1 (RAB guanine nucleotide exchange factor (GEF) 1)
- vps39 (VPS39 subunit of HOPS complex)
- tbc1d12a (TBC1 domain family, member 12a)
- golga4 (golgin A4)
- gapvd1 (GTPase activating protein and VPS9 domains 1)
- rcc2 (regulator of chromosome condensation 2)
- rilpl2 (Rab interacting lysosomal protein-like 2)
- wasa (WASP actin nucleation promoting factor a)
- rin2b (Ras and Rab interactor 2b)
- rilpl1 (Rab interacting lysosomal protein-like 1)
- rin3 (Ras and Rab interactor 3)
- rin1a (Ras and Rab interactor 1a)
- cdc42ep1b (CDC42 effector protein 1b)
- rangrf (RAN guanine nucleotide release factor)
- ankfy1 (ankyrin repeat and FYVE domain containing 1)
- rin2a (Ras and Rab interactor 2a)
- als2b (alsin Rho guanine nucleotide exchange factor ALS2 b)
- rab3gap2 (RAB3 GTPase activating protein subunit 2 (non-catalytic))
- kntc1 (kinetochore associated 1)
- dock4b (dedicator of cytokinesis 4b)
- cdc42ep4b (CDC42 effector protein 4b)
- trip11 (thyroid hormone receptor interactor 11)
- dock3 (dedicator of cytokinesis 3)

Genes annotated directly: enables, ISS (7):
- bicdl1 (BICD family like cargo adaptor 1)
- hace1 (HECT domain and ankyrin repeat containing E3 ubiquitin protein ligase 1)
- mycbp2 (MYC binding protein 2)
- rab11fip3 (RAB11 family interacting protein 3 (class II))
- rab11fip4a (RAB11 family interacting protein 4 (class II) a)
- rab11fip4b (RAB11 family interacting protein 4 (class II) b)
- srgap2 (SLIT-ROBO Rho GTPase activating protein 2)

Identifier: GO:0031267
Parent terms: is a GTPase binding
